# negative regulation of fibroblast apoptotic process

Organism: Homo sapiens
Source: Gene Ontology annotations
Aspect: biological process
Evidence codes: IDA direct assay; ISS sequence or structural similarity

Any process that stops, prevents or reduces the frequency, rate or extent of fibroblast apoptotic process.

Genes annotated directly (3):
- SFRP1 (secreted frizzled related protein 1): involved in, IDA PMID:14581477
- MIR24-1 (microRNA 24-1): involved in, ISS (occurs in fibroblast of cardiac tissue)
- GAS6 (growth arrest specific 6): involved in, IDA PMID:16359517

Identifier: GO:2000270
Parent terms: is a negative regulation of apoptotic process; is a regulation of fibroblast apoptotic process
Regulates: negatively regulates fibroblast apoptotic process
